Classic Kaposi sarcoma
Homo sapiens, Enrichr library Rare Diseases GeneRIF Gene Lists

Set type: genes associated with a disease
Resource: https://www.ncbi.nlm.nih.gov/gene/about-generif

Genes (17):
- IL1A (interleukin 1 alpha)
- IL1B (interleukin 1 beta)
- CXCL8 (C-X-C motif chemokine ligand 8)
- TNF (tumor necrosis factor)
- IL13 (interleukin 13)
- CXCR2 (C-X-C motif chemokine receptor 2)
- MIR149 (microRNA 149)
- IL4 (interleukin 4)
- KIT (KIT proto-oncogene, receptor tyrosine kinase)
- FCGR3A (Fc gamma receptor IIIa)
- STIM1 (stromal interaction molecule 1)
- MDM2 (MDM2 proto-oncogene)
- TP53 (tumor protein p53)
- IL12A (interleukin 12A)
- IL10 (interleukin 10)
- CDKN1A (cyclin dependent kinase inhibitor 1A)
- MIR146A (microRNA 146a)
